# maturity-onset diabetes of the young type 8

Organism: Homo sapiens
Source: Rat Genome Database disease ontology annotations
Evidence codes: EXP inferred from experiment; IAGP association of genotype and phenotype

A maturity-onset diabetes of the young that has material basis in frameshift deletions in the variable number of tandem repeats of the CEL gene om chromosome 9q34.13.

Genes annotated directly (1):
- CEL (carboxyl ester lipase): EXP from CTD; IAGP from ClinVar; IAGP from OMIM; 3 more

Identifier: DOID:0111105
Synonyms: CEL-RELATED DISORDER; diabetes and pancreatic exocrine; diabetes and pancreatic exocrine dysfunction; Diabetes-Pancreatic Exocrine Dysfunction Syndrome; DPED; maturity-onset diabetes of the young type 8 with exocrine dysfunction
Parent terms: is a maturity-onset diabetes of the young
